synapse maturation (GO:0060074)
Drosophila melanogaster, FlyEnrichr library GO Biological Process GeneRIF Predicted zscore

Set type: genes predicted for the term from their co-expression with genes already linked to it

Genes (136):
- 14-3-3zeta (14-3-3zeta)
- 2mit (2mit)
- 5-HT1A (5-hydroxytryptamine (serotonin) receptor 1A)
- 5-HT2B (5-hydroxytryptamine (serotonin) receptor 2B)
- Ace (Acetylcholine esterase)
- Actbeta (Activin-beta)
- AGO1 (Argonaute-1)
- Alk (Anaplastic lymphoma kinase)
- aPKC (atypical protein kinase C)
- Aplip1 (APPL-interacting protein 1)
- Appl (beta amyloid protein precursor-like)
- Atpalpha (Na pump alpha subunit)
- bchs (blue cheese)
- beat-Ia (beaten path Ia)
- brp (bruchpilot)
- CadN (Cadherin-N)
- Cadps (Calcium-dependent secretion activator)
- CaMKII (Calcium/calmodulin-dependent protein kinase II)
- CASK (CASK)
- chn (charlatan)
- cmpy (crimpy)
- Cow (Carrier of Wingless)
- cpo (couch potato)
- cpx (complexin)
- CRMP (Collapsin Response Mediator Protein)
- csw (corkscrew)
- ctp (cut up)
- Dab (Disabled)
- Dap160 (Dynamin associated protein 160)
- Ddc (Dopa decarboxylase)
- dlg1 (discs large 1)
- dnc (dunce)
- Dop1R1 (Dopamine 1-like receptor 1)
- Dop1R2 (Dopamine 1-like receptor 2)
- DopEcR (Dopamine/Ecdysteroid receptor)
- Dscam2 (Down syndrome cell adhesion molecule 2)
- eIF4EHP (eukaryotic translation initiation factor 4E homologous protein)
- Eip75B (Ecdysone-induced protein 75B)
- elav (embryonic lethal abnormal vision)
- Eph (Eph receptor tyrosine kinase)
- ewg (erect wing)
- ey (eyeless)
- Fife (fife)
- FMRFaR (FMRFamide Receptor)
- fred (friend of echinoid)
- futsch (futsch)
- fwe (flower)
- Galphao (G protein alpha subunit o)
- Gfrl (Glial cell line-derived neurotrophic family receptor-like)
- Ggamma1 (G protein gamma subunit 1)
- gogo (golden goal)
- Hr3 (Hormone receptor 3)
- Hr38 (Hormone receptor-like in 38)
- Hs3st-A (Heparan sulfate 3-O sulfotransferase-A)
- Hs3st-B (Heparan sulfate 3-O sulfotransferase-B)
- inaE (inactivation no afterpotential E)
- jeb (jelly belly)
- Khc-73 (Kinesin heavy chain 73)
- lap (like-AP180)
- Lar (Leukocyte-antigen-related-like)
- Lis-1 (Lissencephaly-1)
- Lrp4 (LDL receptor related protein 4)
- Lrrk (Leucine-rich repeat kinase)
- mei-P26 (meiotic P26)
- mGluR (metabotropic Glutamate Receptor)
- miple1 (midkine and pleiotrophin 1)
- Nep3 (Neprilysin 3)
- Nf1 (Neurofibromin 1)
- Nlg2 (Neuroligin 2)
- Nlg3 (Neuroligin 3)
- Nrx-1 (Neurexin 1)
- nSyb (neuronal Synaptobrevin)
- nwk (nervous wreck)
- Oamb (Octopamine receptor in mushroom bodies)
- Octalpha2R (alpha2-adrenergic-like octopamine receptor)
- pan (pangolin)
- Pde6 (Phosphodiesterase 6)
- pHCl-1 (pH-sensitive chloride channel 1)
- PIP4K (Phosphatidylinositol 5-phosphate 4-kinase)
- Pka-C1 (Protein kinase, cAMP-dependent, catalytic subunit 1)
- Plc21C (Phospholipase C at 21C)
- PlexB (Plexin B)
- pre-mod(mdg4)-AD (pre-mod(mdg4)-AD)
- pum (pumilio)
- Pur-alpha (Purine-rich binding protein-alpha)
- Pvf3 (PDGF- and VEGF-related factor 3)
- qvr (quiver)
- Rab3 (Rab3)
- RabX4 (RabX4)
- Rbfox1 (RNA-binding Fox protein 1)
- Rbp (RIM-binding protein)
- rdgB (retinal degeneration B)
- rg (rugose)
- Rh7 (Rhodopsin 7)
- RhoGAPp190 (Rho GTPase activating protein p190)
- rk (rickets)
- robo3 (roundabout 3)
- rut (rutabaga)
- Schip1 (Schwannomin interacting protein 1)
- sdt (stardust)
- Sema1a (Semaphorin 1a)
- Sema2b (Semaphorin 2b)
- Sh (Shaker)
- shakB (shaking B)
- Shal (Shaker cognate l)
- shep (alan shepard)
- shi (shibire)
- side (sidestep)
- Sik2 (Salt-inducible kinase 2)
- Snap25 (Synaptosomal-associated protein 25kDa)
- sNPF (short neuropeptide F precursor)
- sns (sticks and stones)
- sr (stripe)
- Sxl (Sex lethal)
- Syn (Synapsin)
- Syt1 (Synaptotagmin 1)
- Syt4 (Synaptotagmin 4)
- Syx1A (Syntaxin 1A)
- Tace (tace)
- tau (tau)
- TBPH (TAR DNA-binding protein-43 homolog)
- Ten-a (Tenascin accessory)
- ths (thisbe)
- TkR86C (Tachykinin-like receptor at 86C)
- Tob (Transducer of ERBB2)
- tow (target of wingless)
- toy (twin of eyeless)
- Tusp (tusp)
- tutl (turtle)
- unc-104 (uncoordinated-104)
- unc-13 (unc-13)
- unc79 (uncoordinated 79)
- wdb (widerborst)
- wit (wishful thinking)
- wnd (wallenda)
- Zyx (Zyxin)
